ZNF770 (zinc finger protein 770)
Homo sapiens, ChEA3 tissue library, liver

Content: genes co-expressed with the factor in samples of this tissue

Co-expressed genes (300):
PEX13, CLPX, SLC25A46, TRAPPC8, CMTR2, USP38, LARP4, LRRC40, PSMD12, FHIP2A, ZNF24, ZBTB33, LMBRD2, MBLAC2, UFL1, SOCS6, TRUB1, PI4K2B, ITCH, MAPK8, SFXN1, ARHGAP12, TRIM23, LIN7C, MAP3K2,
WASHC4, PPP4R3B, GABPA, SMAD4, IPMK, PLSCR4, SLC30A9, RANBP6, RLIG1, SEPSECS, KRR1, BCL2L13, ZNF654, ESD, AP1AR, ETNK1, OXR1, FNDC3A, NIPAL1, CFAP97, ZYG11B, SLC30A1, LMAN1, RBM27, DLD,
PIGK, LTN1, RBM7, DCUN1D4, CHUK, FBXO3, CNOT7, ABCE1, NUP54, DBT, SLC35A3, LYSMD3, SMC5, ABHD18, C5orf24, SIKE1, SPPL2A, MBTPS2, TOMM70, MMADHC, ECHDC1, TGDS, CEPT1, CBR4, SLCO1B1,
HOOK1, NUDT12, FBXL3, FASTKD2, NDUFS1, CARNMT1, CLDN12, METTL14, TAPT1, ATP6V1A, TBCEL, SEC24B, YTHDC2, MFSD8, BBS10, UHMK1, PPIL4, ERI2, MBL2, NADK2, KLHL15, MICU3, KLF12, TRMT1L, XIAP,
RALGPS2, CSNK1G3, GTF2A1, TMX3, UBE3A, ATG12, NHLRC2, TLCD4, GCFC2, AASDH, SLC35D1, ATP13A3, NAA30, SUCLG2, SLC16A1, SEPTIN10, ASNSD1, UBQLN1, SETD7, FAM8A1, ABRAXAS2, F13B, MANEA, UAP1, MMUT,
NHLRC3, TMED7, UBR3, MTND4P20, CNIH1, MBNL2, RPP14, GIN1, AADAC, INSIG2, IMPACT, SLC22A10, CDC37L1, CTDSPL2, SULT2A1, RAB18, NAA50, PUS10, COL25A1, UGP2, FRRS1, OTUD4, FCHO2, TRMT11, HCFC2,
TMLHE, PDLIM5, BZW1, C9orf72, ZNF800, RRN3, ACADM, PJA2, ATL2, DPYD, SMIM13, NAPEPLD, MON2, ATAD1, TRAPPC11, IBTK, RNFT1, CEP120, RUNDC3B, KDSR, MPDZ, CERT1, TMEM184C, PPP4R2, ACBD5,
FOXN2, USP16, RP11-835E18.4, DEPDC7, PTER, TMEM170B, ENPEP, IFNAR1, HMG20A, MKLN1, BLTP3B, BACH1, SCML1, ZNF721, NDFIP2, TTC14, CDADC1, PANK3, SMIM15, SOWAHC, ASAH2B, TFAM, ZBTB44, ABHD13, BMI1,
TBC1D23, CAPN7, SLC2A2, GYS2, USP47, CCDC39, ARHGAP42, ICE2, IPO8, CEP57, A1CF, FNIP2, MOSMO, PANK1, PITPNB, ELMOD2, SAR1B, CYP39A1, NNT, MTMR6, EEF1AKMT2, RNF138, SNIP1, CMPK1, MYO1B,
LIG4, IKZF5, CFL2, ERLIN1, SERINC1, NR3C1, FBXL4, ZNF680, ELP2, ADH1B, PRKAA1, SEH1L, PDSS2, POLK, ATP11C, WDR36, TRMT10A, OTULIN, MTND6P21, C5orf15, SDHD, RANBP3L, MTND4P19, HGF, EPB41L4B,
BPNT2, HYCC2, TRPM7, VPS36, ATG5, STYX, PTAR1, TPMT, EDNRB, KLHL2, PLPP3, TRMT13, CCDC50, GTPBP10, ERGIC2, ZNF148, OCIAD1, REST, UCHL5, ZBTB41, PPTC7, PPP3R1, DIS3, BCO2, GPAT3,
PYROXD1, BIVM, CTSO, ZDHHC17, AK3, MARCHF7, SIRT1, FERMT2, LRP6, GNAI1, TMEM106B, RNF13, MFAP3, THNSL1, GPR180, ACSL1, SNX4, FAS, QKI, SLC31A1, MMAA, RNF217, PABIR1, FANCL, CUL5
